Gene list: desquamation
Species: Homo sapiens
Database: Harmonizome dataset GeneRIF Biological Term Annotations
Set type: biological term
Association: gene-biological term associations from literature-supported statements describing functions of genes
Measurement: association by literature curation

Genes (10):
- KLK1 (kallikrein 1)
- KLK5 (kallikrein related peptidase 5)
- KLK6 (kallikrein related peptidase 6)
- ABCA12 (ATP binding cassette subfamily A member 12)
- KRT75 (keratin 75)
- KLK7 (kallikrein related peptidase 7)
- A2ML1 (alpha-2-macroglobulin like 1)
- KLK14 (kallikrein related peptidase 14)
- SPINK5 (serine peptidase inhibitor Kazal type 5)
- CDKN2A (cyclin dependent kinase inhibitor 2A)
